Organism: Homo sapiens
Source: Enrichr library DisGeNET
Set type: genes associated with a disease
Resource: https://www.disgenet.org

Genes (48):
PKD1L3, TMEM87A, TOMM7, PDIA5, LIPA, HYKK, CARINH, HNF4A, DOK7, CPS1, SLC22A5, SPPL2A, ACAD10, HDLBP, SLC22A4, COLEC11, RAB37, NLRP3, ERBB4, JMJD1C, FARP2, DHODH, PLEC, CAPN3, MS4A4E,
GALNT2, MIR3936HG, TH2LCRR, DCHS2, RAB5C, CD300LF, CHD9, FGG, DIP2B, FGA, FGB, MS4A6A, IL6R, HGFAC, AFDN, IL1R1, PPP2R3A, PRR12, SH2B3, PCCB, EPS8L3, GIMAP6, TTC17

Gene list: Fibrinogen assay
